PMC5364060-NIHMS808256-supplement-supp table1.xlsx-LG1 Pathways Down - Genes-Mitotic Spindle
Homo sapiens, Enrichr library Rummagene signatures

Study: PMC5364060
Set type: gene sets mined from supplementary tables of open-access papers
Resource: https://rummagene.com/

Labelled down (70):
- SHROOM1 (shroom family member 1)
- KIF22 (kinesin family member 22)
- SMC1A (structural maintenance of chromosomes 1A)
- ECT2 (epithelial cell transforming 2)
- HOOK3 (hook microtubule tethering protein 3)
- TPX2 (TPX2 microtubule nucleation factor)
- AURKA (aurora kinase A)
- CEP57 (centrosomal protein 57)
- DOCK4 (dedicator of cytokinesis 4)
- VCL (vinculin)
- PALLD (palladin, cytoskeletal associated protein)
- TSC1 (TSC complex subunit 1)
- ABL1 (ABL proto-oncogene 1, non-receptor tyrosine kinase)
- ANLN (anillin, actin binding protein)
- BIN1 (bridging integrator 1)
- BIRC5 (baculoviral IAP repeat containing 5)
- MYO9B (myosin IXB)
- TUBD1 (tubulin delta 1)
- CENPF (centromere protein F)
- AKAP13 (A-kinase anchoring protein 13)
- CCNB2 (cyclin B2)
- MARCKS (myristoylated alanine rich protein kinase C substrate)
- PLK1 (polo like kinase 1)
- FLNA (filamin A)
- FLNB (filamin B)
- ACTN4 (actinin alpha 4)
- ARF6 (ARF GTPase 6)
- FGD6 (FYVE, RhoGEF and PH domain containing 6)
- APC (APC regulator of Wnt signaling pathway)
- SMC4 (structural maintenance of chromosomes 4)
- RALBP1 (ralA binding protein 1)
- KNTC1 (kinetochore associated 1)
- PRC1 (protein regulator of cytokinesis 1)
- BRCA2 (BRCA2 DNA repair associated)
- PCNT (pericentrin)
- FBXO5 (F-box protein 5)
- CENPE (centromere protein E)
- KIF1B (kinesin family member 1B)
- BUB1 (BUB1 mitotic checkpoint serine/threonine kinase)
- SASS6 (SAS-6 centriolar assembly protein)
- NEK2 (NIMA related kinase 2)
- KIF15 (kinesin family member 15)
- CKAP5 (cytoskeleton associated protein 5)
- MYH10 (myosin heavy chain 10)
- TOP2A (DNA topoisomerase II alpha)
- TLK1 (tousled like kinase 1)
- KIF11 (kinesin family member 11)
- SAC3D1 (SAC3 domain containing 1)
- TRIO (trio Rho guanine nucleotide exchange factor)
- ESPL1 (extra spindle pole bodies like 1, separase)
- PDLIM5 (PDZ and LIM domain 5)
- KIF4A (kinesin family member 4A)
- NUMA1 (nuclear mitotic apparatus protein 1)
- KIF23 (kinesin family member 23)
- KATNB1 (katanin regulatory subunit B1)
- MYH9 (myosin heavy chain 9)
- LMNB1 (lamin B1)
- KIF4B (kinesin family member 4B)
- OPHN1 (oligophrenin 1)
- MYO1E (myosin IE)
- DYNC1H1 (dynein cytoplasmic 1 heavy chain 1)
- NUSAP1 (nucleolar and spindle associated protein 1)
- RACGAP1 (Rac GTPase activating protein 1)
- DYNLL2 (dynein light chain LC8-type 2)
- NET1 (neuroepithelial cell transforming 1)
- CLASP1 (cytoplasmic linker associated protein 1)
- SPTAN1 (spectrin alpha, non-erythrocytic 1)
- TTK (TTK protein kinase)
- ITSN1 (intersectin 1)
- DLG1 (discs large MAGUK scaffold protein 1)
